Organism: Homo sapiens
Source: Harmonizome dataset PFOCR Pathway Figure Associations 2024
Set type: pathway
Association: protein-pathway associations extracted from figures in published literature
Measurement: association by literature curation

Genes (24):
- HLA-DPA1 (major histocompatibility complex, class II, DP alpha 1)
- PRKRA (protein activator of interferon induced protein kinase EIF2AK2)
- PSMD2 (proteasome 26S subunit ubiquitin receptor, non-ATPase 2)
- CFLAR (CASP8 and FADD like apoptosis regulator)
- XIAP (X-linked inhibitor of apoptosis)
- HLA-DRA (major histocompatibility complex, class II, DR alpha)
- IFNB1 (interferon beta 1)
- PSMD4 (proteasome 26S subunit ubiquitin receptor, non-ATPase 4)
- TNF (tumor necrosis factor)
- TYK2 (tyrosine kinase 2)
- CBLB (Cbl proto-oncogene B)
- TRIP12 (thyroid hormone receptor interactor 12)
- PSMD13 (proteasome 26S subunit, non-ATPase 13)
- PSMD11 (proteasome 26S subunit, non-ATPase 11)
- HK2 (hexokinase 2)
- MAPK14 (mitogen-activated protein kinase 14)
- NHLRC1 (NHL repeat containing E3 ubiquitin protein ligase 1)
- HLA-DOA (major histocompatibility complex, class II, DO alpha)
- PSMD7 (proteasome 26S subunit, non-ATPase 7)
- FAS (Fas cell surface death receptor)
- PSMC1 (proteasome 26S subunit, ATPase 1)
- IFNAR1 (interferon alpha and beta receptor subunit 1)
- PSMD1 (proteasome 26S subunit, non-ATPase 1)
- SIAH2 (siah E3 ubiquitin protein ligase 2)

Set: PMC2892459__F4
Snapshots from the integrated macrophage pathway diagram (Pathway Figure Optical Character Recognition, )
Study: PMC2892459
Link: https://pfocr.wikipathways.org/figures/PMC2892459__F4.html
